Phenotype: normal histone H2A phosphorylation at subtelomeric heterochromatin during vegetative growth
Species: Schizosaccharomyces pombe
Database: PomBase single-locus phenotype annotations
Description: A cellular process phenotype observed in the vegetative growth phase of the life cycle in which histone H2A phosphorylation is normal at subtelomeric regions. All histone H2A phosphorylation may be assayed, or phosphorylation of specific sites on histone H2A may be measured.
Identifier: FYPO:0002612
Synonyms: normal histone H2A phosphorylation at subtelomere during vegetative growth
Parent terms: is a normal histone H2A phosphorylation during vegetative growth

Genes whose perturbation gives this phenotype (1):
- taz1 (telomere length regulator): taz1delta (deletion, Chromatin immunoprecipitation experiment) PMID:20661445
